Organism: Homo sapiens
Source: ChEA3, GTEx co-expression library
Content: the 300 genes whose expression follows the factor's most closely across GTEx samples

Co-expressed genes (300):
GAST, KCTD19, DMRTC2, ERLN, TDRG1, CNTD1, LINC01206, CXADRP3, GGA1, EXD1, RNF17, KASH5, SAYSD1, MAJIN, DMRTB1, SLC25A31, CCDC172, TESMIN, SRRM2-AS1, HORMAD2, STK31, SPATA22, FSIP2, SYCP3, WDR62,
TUBB4B, LDHAL6B, LEF1-AS1, FKBP6, PKMYT1, DDX4, MEIOB, RBMXL2, LINC01838, PIWIL1, PPM1G, ASZ1, LINC01606, SYNGR4, C5orf47, DCAF4L2, ZPBP2, BCL2L14, CCDC158, HSF5, TEX14, CCHCR1, AXDND1, LINC00879, POM121L2,
MOV10L1, WDR87, PHF7, RBM46, ZNF541, TDRD5, ADAD2, LINC00661, DAZL, COX6B2, TCAM1P, LINC00837, FBRS, TCP10L3, CCDC87, SYCP2, ZMYND10, LINC01777, SLC25A3P1, ATP8B5P, FAR2P1, LINC02901, KRT18P55, TERB1, GPR137,
SPINK2, LINC02318, NUP210L, KIF4B, DOT1L, TERB2, YBX2, TBL2, TSPYL6, STKLD1, LINC00905, HORMAD1, TEX101, EID3, FER1L6-AS1, HDGFL1, LRWD1, SHCBP1L, MYADML, USP29, CCDC157, CATSPERD, PSMA8, STAG3, VRK3,
FAM225A, DNAJC5G, SYCP1, SMC1B, COX8C, C5orf58, AGBL5, SYCE3, FBXW5, DNM1P46, FAM95B1, CCER1, C1orf94, DDX39A, CCDC136, IHO1, CATSPERG, DNAAF8, SPDYA, LINC01015, BOLL, LINC00930, PRRC2A, ZCWPW1, TTC21A,
KRABD1, ACRBP, C18orf63, GDPD4, PCSK4, PDHA2, LINC02475, DPEP3, MARCHF11, TKTL2, KDM4D, NOS2P3, KDM5B, PCYT2, SPATA33, IFT122, PFN4, HENMT1, TDRD12, MRGBP, PHKG2, C9orf43, DSCR8, SPATA8, RNF32,
CETN1, ALKBH7, TEX30, CATSPERE, MEIOC, C22orf23, DPY19L2P2, BAG6, TDRD1, PRPS1L1, LINC01815, ZPBP, ADAM2, C1orf167, FNDC11, MROH2B, NUP188, REXO5, DCAF4L1, ANKRD30BL, DNAH8, TTLL13, TMEM225B, BRD8, SLC6A16,
MAEL, HSF2BP, PRDM9, IZUMO4, TMPRSS12, GLB1L, C1orf56, PABPC3, MMEL1, FAM186B, GSTM3, RUVBL2, PRR23A, SLC9B1, CHCT1, C16orf95, ODF2, NUTM1, KIF24, GTSF1, MEIOSIN, SYCE1, TUBA3C, REDIC1, DRC10,
PAPOLB, TPTE2, REC114, CCDC42, ACTL7B, RNF126P1, FAM221B, RPL10L, CAPN11, FAM225B, TSGA10, CTAGE1, CMTM2, CPA5, DUSP15, FAM228A, PRR19, CFAP184, ERICH6, TCP10L2, AURKC, MORC1, RSPH6A, LINC01609, PKDREJ,
ADAM29, DRC7, LIN28B, ADAM30, SPACA1, SRRT, MEX3B, BRDT, TTLL6, ACR, SOX30, TSACC, RPL39L, PRKACG, LDHC, ROPN1, BOD1L2, RAD51AP2, POTEC, LRRC36, MFSD6L, FAM217A, NAA11, SPO11, MARCHF10,
SLCO6A1, FOXN4, SPESP1, LINC00654, CLPB, ODAD4, SHARPIN, FMR1NB, POU5F2, CCDC185, TOPAZ1, GJA8, SCAND3, LINC00567, LINC02076, TUBG1, DMRT1, DDI1, CIMIP2C, RBAKDN, SEPTIN12, ACTL10, SAMD15, DRC5, MCHR2-AS1,
LINC02367, LINC00301, PIWIL2, TMEM239, C2orf78, TTC29, MYCBPAP, PAOX, CATSPERZ, RNF113B, EFCAB6, FBXO24, RAB11FIP5, DEUP1, LINC01961, TMEM191A, KLHL10, GDF9, H1-7, TCP11, LINC00477, NDUFAF3, LYZL4, CFAP46, LCA5L

Transcription factor: ONECUT3 (one cut homeobox 3)
